Organism: Homo sapiens
Source: Harmonizome dataset CTD Gene-Chemical Interactions
Set type: chemical
Association: gene-chemical associations by manual literature curation
Measurement: association by literature curation

Genes (7):
- CA5A (carbonic anhydrase 5A)
- CA9 (carbonic anhydrase 9)
- CA1 (carbonic anhydrase 1)
- GSR (glutathione-disulfide reductase)
- CAT (catalase)
- CA4 (carbonic anhydrase 4)
- CA2 (carbonic anhydrase 2)

Gene list: chloric acid
A chlorine oxoacid that has formula ClHO3. (Chemical Entities of Biological Interest Ontology, CHEBI_17322)
Link: http://ctdbase.org/detail.go?type=chem&acc=C022842
